H3K9me3_NT2-D1_hg19_1
Homo sapiens, Harmonizome dataset ENCODE Histone Modification Site Profiles

Set type: histone modification site profile
Association: gene-histone modification site profile associations by modification of histone near gene in cell line
Measurement: histone DNA-binding by ChIP-seq

Genes (1225):
LOC285819, DCST1, IQCF2, C1orf52, CD7, TARM1, CLTB, ANO4, MIR4532, ACSM1, PROKR2, PRLH, RESF1, GFRA4, ZFP41, CKLF-CMTM1, TLR4, MIR1908, TEX28, ELFN1, ST20, TESK2, PDIA3P1, OR2L13, MIR3911,
TUG1, ZNF649, SNRPB2, ALDH2, CDC16, LAYN, TMEM108, MIR432, RNF216, ZFP37, TMEM14C, TEX30, ZNF841, ATG16L1, ZNF331, KRTAP19-2, RNASE9, MS4A15, IQCF6, ABHD3, ZNF264, PRKAR1B, KLHL35, TMEM41A, ZNF740,
ZNF559-ZNF177, ADAM28, PARP11, FUNDC2P2, PRPH, ANKS6, CATSPER2, HDAC2, TOMM6, IRX4, RBMXL3, CHEK2P2, GOLGA2P5, RNF41, TRIL, IHO1, RNF2, NAT2, ACSM3, BPIFB2, KRT32, C16orf78, CSAD, MORC2, SPATA31H1,
DEK, OR1L4, S100A4, EPS15L1, LRG1, UBASH3A, SLC2A9, MIR4683, SNORD116-18, PLSCR2, MIR410, CRY1, GVINP1, CLDN23, ZPBP, SMCO2, PRDM8, ADGRG6, CYB5A, TCERG1, PRKACG, ZNF662, PIAS3, IQCB1, CHRM3,
PAK1IP1, GNA13, LOC100129361, KDM3A, SNAR-F, FAM225A, CD14, MAGEB2, PRAME, SNORD116-19, GUCY2D, CSF2RA, PUS3, IGSF11, OR10A5, CASP2, RTL1, IFI27L1, CTBP1-DT, GTF3C4, GPR180, MAGEB10, PCDHA2, CD47, PLAAT5,
RGS22, RNF113B, MIR339, MIR663A, ACTL8, PFN3, ONECUT1, SNIP1, JRK, DGAT2, ULBP3, ANPEP, ZNF280C, BIRC8, MIR548F2, N4BP3, FBLL1, SLC22A17, CAT, LINC01559, TDRD5, DEFB128, RIC8B, LINC00207, SPSB4,
KRT37, LOC392364, RPE, CPM, TMPRSS12, ZNF613, SUN5, METTL25, MEPCE, CCL18, BOK-AS1, AICDA, AADAC, ARHGAP39, CKLF, OR10H4, UXT, PCDHA11, ZNF540, ZNF281, SAMD14, NCOA5, GLS2, S100A12, LOC284578,
NABP2, SLC7A14, H1-7, CFHR4, SAGE1, TYMSOS, NXPH2, PCDHGB6, JPH4, STK38L, PRDM9, MIR3146, MSL3B, USP27X, CLEC9A, H2AC2P, MAPDA, OR2AT4, TAS2R31, ANKRD18DP, CCDC169, RNF32-DT, LY6S-AS1, HYDIN, RTL6,
FOXD2, PCDHGB7, SRSF10, KRTAP10-5, CEP15, H3-3B, OR4K17, GLIPR1L2, OR10A6, PCDHB13, CSRP3, MIR3914-1, PHF20, FANCA, SPESP1, RBP7, CCR7, COA3, CELSR1, AKR1E2, MIR4255, EML2, MIR4684, RAB37, RNF141,
ABCA3, SPATA18, AATF, CMA1, PCDHA13, TMEM185B, TRAK1, MAP10, MIR124-2, RAX, SAMD15, DPT, KDM3B, MYO1H, DDX43, FEM1C, NETO2, DNAJB6, CPEB1, NPPC, CDK5RAP3, RNPC3, DHX34, CYP7A1, ART1,
RANBP17, DUSP23, HPR, OR4D5, AEBP2, GALNT14, LDHB, MEX3D, MIR3689B, ATG4B, FRG1, LINC00239, SSTR1, JRKL, KHDRBS1, NUDT13, GLUD2, ARL2, CERS6, RAB29, ZBTB38, FIBP, KRTAP4-6, CC2D1A, LOC650226,
PLA2G2F, AK2, MLH1, MRPL57, MYH7B, NRG2, MIR1301, PRSS38, PLSCR4, MRS2P2, METTL6, CD69, MIR1827, FLJ36000, ZNF214, NLRP14, ADNP2, B3GALT1, SNORA70C, TMEM218, PRR23C, TRIM71, CCDC169-SOHLH2, CEP41, NAPSB,
MPP3, HTR1A, RANBP6, MACROD2, VSTM2B, EID2B, SIRPD, R3HCC1L, DHRS13, ZNF488, IFT70A, BAIAP2L1, CCER1, ZNF594, SNORD116-16, SPATA45, OR10H3, ABCC4, LINC00304, TOR4A, SFI1, PSPC1, LINC02875, IQCF4P, H3-4,
LZTFL1, C10orf88, EIF4E, PIMREG, OXR1, KRTAP1-1, WDR36, ATP9B, TPK1, TMPRSS7, LOC653486, AURKC, MS4A12, EPHX2, OR2T1, TCHH, TUBB6, MIR520B, AMN1, CYP2F1, KCNA3, AP1B1P1, IQCF1, HOXD12, LINC01555,
ZNF702P, PER3, PCDHB2, TRIM68, MIR1283-1, PCDHGA3, SRSF6, BBOX1, UTP11, HLTF, H3C6, PCP4L1, LINC00272, ARMC9, MOBP, NUP210P1, SNAR-E, PUF60, SUMO1P3, LOC100128076, MLLT10P1, MIS18BP1, RPA2, PRDM2, TNS4,
METAP1, ZNF663P, KCNQ1OT1, EXO5, THAP12, RAD9B, MIR541, ZFP28, FETUB, FAM120A2P, PPP1R3B, DDX31, HPS3, MIR3689D2, NLRP10, MIR323B, GCNT1, RIMBP2, GSS, MIR153-1, TTC3P1, OR52L1, KLKP1, CCDC166, FAM174B,
TMEM143, STAT1, MIR369, MIR4300, VIPR1, AKAP11, SMIM24, TRIM44, LOC100499194, CATSPERE, SYCP1, OR7E5P, ITPRID1, KLRC1, SHROOM2, FNDC1, H4C3, ACOT13, TPR, SLC19A2, CCDC87, HES6, LGR6, CYBC1, NT5C1A,
SMCR8, SIPA1L1, MIR3689E, NACA4P, LOC339166, RPS6KA2, ACOT2, ZNF578, LOC730102, OR1A1, ANP32D, COX8C, MPP1, MIR4420, MIR154, GSTM3, MIR3194, ZSCAN23, OPN3, RBM17, GTSF1L, SNORA70G, RPIA, TOX2, FZD8,
TC2N, GAD1, MIR523, CFAP91, HSPA2, PCDH8, FAM225B, FAM90A20, LOC729506, SLC35G5, TNK1, ZNF678, KLF14, TXNL1, KBTBD7, TDRD10, SPAG17, THOC5, VPS29, GUCY1B1, ANP32AP1, LOC100507205, RAPGEF1, DDX24, ZBED6,
LOC100507351, MIR3914-2, MIR3651, TDP2, MIR487A, SULT1C3, BASP1P1, MIR548F5, ARL2-SNX15, ATF7IP2, CUL4B, MCF2L2, DMRTB1, KRT2, LOC100131257, TSG1, MIR3689D1, FGF6, MIR3689C, LTAP1, MIR656, EXOC1, CSNK1A1L, ABCA17P, ACOX2,
DDAH1, PLGRKT, PNPO, LINC00612, HYKK, LY6K, FAAH, UBLCP1, L2HGDH, BDKRB1, PRH1-PRR4, SCLY, USF1, DLGAP5, C2CD4A, XIST, ADCY5, PCDHGA12, LOC644554, FZD10, ROCK1P1, CD248, EZH1, PSMD5, CBX4,
MIR409, ZNF582, LINC00226, DORIP1, ACBD4, TEX22, RHEX, NNAT, SPOP, LOC286083, KHDC3L, BSG, PIP4P1, TRMT10B, H1-6, SNX32, ZC3H11D, ARHGAP30, NADK2, ESRG, KRT38, ZFP69B, GJB7, SP5, TMEM132A,
RFWD3, RPL39L, FAM117A, RBMXL2, FOXN2, LOC90246, BOK, TAOK2, PATE4, SCGB1C1, C7orf25, ATMIN, PCDHB5, NXF3, MIR548W, PSMB7, CCDC85B, SNHG4, SNORD115-1, TFPI, CD200R1L, GORASP2, AKAP19, UBE2S, MIR148A,
SGTA, KLRF1, MFAP1, ZFR2, SSX5, CFAP57, JUN, FAM111A, DPEP2, MIR658, TRIML2, FLT3, LOC648691, HPDL, KIAA1143, LRRTM2, KRTAP10-8, C16orf54, SERPINF2, MIR548G, STON2, CCDC30, SRL, NUDT19, MIR4762,
MIR4514, TIGD7, ERBB3, AKR1D1, LIPT2, KGD4, ZNF559, DDX19B, LOC440173, RAMAC, SNX16, UBE2U, PPIG, PCDHGA9, PPP1R3D, VAPA, SOX30, DUSP12, EAF1, SNAR-D, SMC1B, SKINT1L, ZNF454, RNF130, LOC285484,
H1-1, FZD2, ST20-AS1, LOC100631378, ADAM20, IKZF3, MIR4743, MIR504, LOC100500773, SNORD116-17, SVIP, ZFP3, WDR76, UBAP2L, NUBPL, KRTAP12-3, BOLL, DELEC1, RDH16, MIR4424, CNTD1, PTPRM, CST13P, MCIDAS, IQCF3,
LRRC59, BRME1, GCA, AKAP10, ZNF274, REX1BD, COMMD6, KLHL25, TUBGCP3, DNAH17, NRBF2, ANO8, HCN3, ADSS2, FOXRED2, ZNF280B, EAF2, CDRT15P3, THUMPD3, YPEL3, ZNF876P, ZMYM4, ADORA2A-AS1, AIP, MIR3687-1,
CNGA1, TMEM132B, EIF5A2, PDIA5, TIMCC, ZNF362, SPINK8, CCDC126, ARID1A, GLT6D1, LOC100506422, SYT13, NOS3, B3GLCT, OR10AD1, IL36B, REN, IRAG1-AS1, CNR2, POM121L12, LINC00652, H3C1, BRD1, KCNA10, DEFB124,
ZNF329, PODXL2, SPDYA, CBR1, SDF4, TBCD, LOC644936, ZNF439, RNF126, XCR1, CD163L1, PTCH1, PDRG1, KLK11, RAP2A, B3GALT6, KHSRP, ZNF347, MIR595, CYP4Z2P, CEACAM5, H4C6, ST8SIA1, HYAL1, DGKQ,
TRIM38, KRTAP5-6, TAFA1, S100A13, NDUFS8, NUAK1, GCLC, ZSCAN31, MIR127, SNORD116-20, ZNF512, CCDC82, POLE4, ZNF556, TUBG2, PI4K2B, SHISAL2A, PHF2P1, PIGK, C19orf18, CYP17A1, LOC113230, CAAP1, MIR1178, M1AP,
ZNF620, TDRD7, LOC100131347, DIABLO, CCNQP1, ADCY7, MELTF, STK32C, CD300LD-AS1, ANO2, LINC00273, ZSCAN18, SMCO1, ANKRD1, MRPS24, RTCA, CCDC185, SREBF2, CEACAM21, MIR4471, PPM1F, TBR1, AANAT, SBF1P1, IGF1,
KIF15, TADA1, MIR4457, MIR512-2, RBM15B, CSDE1, LOC728819, CCDC144BP, TAF7, TTC38, PTGES2, TEX55, SWAP70, ZNF75A, DHX40, TSPYL4, FAM90A10, CIMAP1A, MIR4273, ST8SIA6, C1orf74, PCDHA7, CDC50B, GTF3C2, WDR49,
MIR3648-1, GPATCH2L, PSCA, POLR3GL, B4GALT4, LRP12, FAM163A, CCDC54, MIR3689A, IRAK4, RBPJ, ANKRD30BL, CBX1, C1QA, NDUFA6, SYT6, LIFR, LMBR1L, RFLNA, PCDHGB1, ZNF426, LINC01554, KRT82, SNORD115-2, DIO3,
ZNF404, OR51D1, ID2B, NOX5, SFT2D2, PSMB2, POU3F4, CR1L, SNX18, ZNF354C, KLKB1, NEXMIF, CCDC144A, MIER2, RIBC2, BAAT, PAQR9, TRIM5, HOXD10, SAXO1, RNF32, PCDHAC1, TKTL1, SETMAR, CENATAC,
TTYH1, MIR1260A, RMP64, ZNF676, C2CD4B, CRACD, CDC27, METTL8, LOC100506730, LOC93622, NTRK2, C1orf174, MIR485, OR10J5, HCCS, HAO1, APRG1, AGGF1, PCDHA1, PCDHGA11, RNF216P1, DARS1, PUS1, TMEM263, LCMT2,
RETNLB, SNORA11B, LOC100287944, LOC100506321, MIR4290, FHAD1, LINC00466, SEMG1, PGA3, ZNF117, ZMAT1, SNX19, PLD4, PTGS1, ODR4, TATDN2, DNAAF5, ZNF300, CLEC6A, LOC401320, DCST2, GIGYF1, IL3RA, ANKRD54, ZNF577,
MIR4685, TRA2B, FOXO3B, SIGLECL1, GCSH, ZNF69, B3GALNT1, GLTPD2, SUCLG2, SSUH2, ABCC10, MKRN3, SKA3, PXDNL, AGT, TSSK4, TCF25, SOWAHA, ID2, ZNF562, IFI44, EFCAB13, SUMO3, TOB2P1, BRCA1,
DDX11L10, AP1S1, ZCCHC7, CCDC177, ADAR, HOXA7, NMRAL1, TASOR2, CEP72, EBNA1BP2, FAM181A, ECT2, GALNT3, DCAF4L2, SYN3, ARFGAP3, SLC13A3, ABCC11, DACT2, SLC22A12, CRYGN, CCR3, RIOK2, RGS3, IQSEC1,
SYNGR4, MIR412, MYF6, HOXD13, TFG, LEP, PRR23B, SLC45A2, SAE1, IFNB1, CCN2, SDR42E1, MIR3689F, ALG1L1P, PUS7L, YBX3P1, PPP2R2D, UBE2O, MRGPRD, CABIN1, CCDC167, CHD1L, LINC01587, CYP1B1-AS1, KIF2C,
FLJ39080, GZMH, LEMD3, MEIOC, PSEN1, DMAC2L, CABP5, MAP3K5, ZNF501, ZPBP2, ZNF470, PCDHGA5, MIR4460, HACL1, SNORA84, HOXA4, RAB4A, OBI1, ZNF300P1, GALNT4, IFT88, ZFP69, MGRN1, TOE1, KLHL28,
MIR518F, SEC23IP, RPF1, DLK2, HMOX2, H2AX, VMO1, MGAT4A, LRIF1, MIR377, LINC03040, SNORD115-3, CYTH4, SNORD116-2, MIR136, PAX9, LOC284023, MIR561, ZCWPW1, HMGB3P1, LOC100505715, CCS, PCDHGB3, ZNF416, PLEKHA5,
CHMP3, ZNF847P, POM121L2, MIR708, KRTAP5-9, TAF7L, THOP1, SLFN12, TERC, ZMYM6, ACSF2, MIR519C, LINC00327, OR5F1, EHD2, MIR512-1, ZNF280D, CHTOP, MIR548I2, CFAP144P1, MBNL1, CCK, PPP1R8, RIMS4, DAZL,
FMNL3, MS4A4A, SPHK1, ADRA1B, NTMT2, TMED8, TMED1, SATL1, STRA6, C1S, MYOD1, LOC285768, UGCG, BPIFA2, ZNF683, EMC7, HSP90AA6P, KCNJ18, ANKRD34A, MIR551A, CDIP1, RP9P, LINC01148, PHETA2, ELOVL2,
ADAM18, ATL3, GATAD2A, MAP3K20-AS1, CFAP47, WNT1, MIR520A, MIR23C, DDX25, FCN1, MPHOSPH6, EIF4E2, PCDHGA4, VASH2, CTAGE1, SDHAF4, GP1BB, MIR1247, OPRD1, C15orf40, FAM43A, TOP3A, CLEC4C, ESPNL, KRTAP7-1,
ZNF677, MYO15B, ZCCHC12, ALDH1L1, FAM215A, MIR496, DCK, ZNF502, ALKBH2, FGF23, CNGA4, UPB1, NDUFS4, TLR1, CHODL, PKDREJ, PRG1, FABP6, SCGB3A2, UQCRFS1, BTD, PDZD2, SNORD116-14, MIR526B, LOC442028,
RHEB, CDK10, ASCC3, OLFML3, C19orf38, ACADM, KLHL9, TIGD1, SPOCD1, SNORD116-15, NSMCE4A, SEPHS2, NME6, DPH3P1, ZSCAN12P1, MRPS25, ZNF334, TASOR, ST20-MTHFS, EXTL2, DMRT2, TRANK1, MIR519B, RSAD1, NR1D1,
C2CD4C, ZFYVE27, MIR668, HERPUD2, C1RL-AS1, CLCA3P, MIR4776-2, LTBP2, HOXC10, NBR2, ADNP, SH2D7, MIR4422, IFT70B, CLEC4E, PGBDF, OR5AR1, SHE, MATR3, DDX11L2, LINC00472, GCC1, SNORD116-6, GPR50, TSPAN2,
ESYT3, MCUB, MIR663B, PCDHGA8, SRPRB, MIR4773-1, IGFL2, MIR4773-2, PGBD4, VN1R2, ILKAP, JAKMIP1, KRTAP10-11, PLCD3, NRBP2, ZNF80, FUCA1, DDX11, RNU6ATAC, YJU2B, TEX10, GGCT, FTMT, TOGARAM1, AHR,
EPM2AIP1, MIR3920, NARF, MIR4750, MIR525, PCDHGA2, MRPS14, ORC5, SYNM, H4C7, ACOT12, LHX8, DOCK2, PCDHA3, TERF1, PRSS3, MIR4776-1, SLC66A1LP, CCDC59, PAXX, ATF7IP, C6orf52, FGF8, SYCE2, PCDHGB8P
